12226481
Arabidopsis thaliana, miEAA, miRBase Pubmed precursor

microRNAs (4):
- ath-MIR172a
- ath-MIR172b
- ath-MIR159a
- ath-MIR159b
